# Norepinephrine Neurotransmitter Release Cycle

Organism: Homo sapiens
Source: Harmonizome dataset Reactome Pathways 2014
Set type: pathway

Genes (18):
- CPLX1 (complexin 1)
- PPFIA2 (PPFI scaffold protein A2)
- SYT1 (synaptotagmin 1)
- PPFIA4 (PPFI scaffold protein A4)
- PPFIA1 (PPFI scaffold protein A1)
- RAB3A (RAB3A, member RAS oncogene family)
- SLC18A2 (solute carrier family 18 member A2)
- UNC13B (unc-13 homolog B)
- STXBP1 (syntaxin binding protein 1)
- RIMS1 (regulating synaptic membrane exocytosis 1)
- PPFIA3 (PPFI scaffold protein A3)
- STX1A (syntaxin 1A)
- SLC22A2 (solute carrier family 22 member 2)
- SNAP25 (synaptosome associated protein 25)
- MAOA (monoamine oxidase A)
- SLC22A1 (solute carrier family 22 member 1)
- VAMP2 (vesicle associated membrane protein 2)
- TSPOAP1 (TSPO associated protein 1)

Link: http://www.reactome.org/PathwayBrowser/#/R-HSA-181430
